somite border
Danio rerio, FishEnrichr library Anatomy GeneRIF Predicted zscore

Set type: genes predicted for the term from their co-expression with genes already linked to it

Genes (33):
amotl2a angptl2b boc cav1 cdx4 cemip2 crabp2a crabp2b dld dlx5a dusp6 ebf2 erbb2 fgf3 fn1a fzd2 gpc4 lamb1a mdka mmp2 msgn1 net1 nrarpa prdm1a ptgs2a
selenon smo sulf1 tp63 twist2 wls wnt5b yap1
